Set: regulation of axonogenesis (GO:0050770)
Species: Danio rerio
Database: FishEnrichr library GO Biological Process 2018
Set type: genes annotated to a Gene Ontology biological process

Genes (39):
- cdh2 (cadherin 2, type 1, N-cadherin (neuronal))
- chodl (chondrolectin)
- chrna1 (cholinergic receptor nicotinic alpha 1 subunit)
- clstn1 (calsyntenin 1)
- cxcl12a (C-X-C motif chemokine ligand 12a)
- cxcr4b (C-X-C motif chemokine receptor 4b)
- dcc (DCC netrin 1 receptor)
- ephb3a (eph receptor B3a)
- ext2 (exostosin glycosyltransferase 2)
- extl3 (exostosin like glycosyltransferase 3)
- kif15 (kinesin family member 15)
- ntn1a (netrin 1a)
- ntn1b (netrin 1b)
- pak1 (p21 protein (Cdc42/Rac)-activated kinase 1)
- plxna1a (plexin A1a)
- plxna1b (plexin A1b)
- plxna2 (plexin A2)
- plxna3 (plexin A3)
- plxna4 (plexin A4)
- plxnb1a (plexin b1a)
- plxnb1b (plexin b1b)
- plxnb2a.1 (plexin b2a, tandem duplicate 1)
- plxnb2b (plexin b2b)
- plxnb3 (plexin B3)
- plxnc1 (plexin C1)
- rufy3 (RUN and FYVE domain containing 3)
- sema3d (sema domain, immunoglobulin domain (Ig), short basic domain, secreted, (semaphorin) 3D)
- si:ch211-127b11
- si:ch211-203d1
- si:ch211-215c18
- si:dkey-183c2
- si:dkeyp-69c1
- ssh1a (slingshot protein phosphatase 1a)
- ssh1b (slingshot protein phosphatase 1b)
- ssh2a (slingshot protein phosphatase 2a)
- ssh2b (slingshot protein phosphatase 2b)
- thy1 (Thy-1 cell surface antigen)
- zswim5 (zinc finger, SWIM-type containing 5)
- zswim8 (zinc finger, SWIM-type containing 8)
